# HAND1 (heart and neural crest derivatives expressed 1)

Organism: Homo sapiens
Source: ChEA3 tissue library, other lower GI
Content: genes co-expressed with the factor in samples of this tissue

Co-expressed genes (300):
PALD1, LY6H, CTSLP8, LGI2, AGFG2, CACNG4, CTSL3P, COL22A1, RSPO4, PDE4DIPP1, GPR20, CLU, MYH13, KIT, EPHA4, NKX3-2, MYLKP1, IGHV3-33-2, NPY, ADGRA1, RP11-513O17.1, TAFA1, PLVAP, HOXC10, AC006022.4,
GLP2R, IGLV3-16, ANKRD30BP1, SPRY4, ISCA1P3, RP11-747H12.3, ANKS1A, ADRA2B, PDE4C, GAGE12F, GAGE12G, AMPD3, CH17-262O2.1, ATP2A3, ANO1, SRIP2, RP11-642E20.3, GFY, EDN3, HOXC12, IGHV3-29, PRKCQ, RPL36P19, TRAV8-5, CTSL,
CD300A, FAM90A5, OR7A15P, RIT2, RP11-178H8.3, OR7A1P, IGKV2D-23, AC152010.1, NFASC, OR2L13, PDE2A, PRKAR2B, CYCSP49, NTRK2, ANXA3, OSR1, DCHS2, MAGEA4, PCDHB8, RP11-1252D15.1, AC012512.1, INMT, KRTAP4-1, IGHVIII-44, ZNF885P,
NPBWR1, USP40, GPR52, DPP10, GSX1, PDLIM1P2, UGT2A3P7, CTXN3, CA2, FGF3, ADD2, KCNJ12, PABPC1L2B, IBA57, KCNA6, FGL2, PTH2, RP4-771M4.2, APLP2, BCHE, DKK2, GRPR, AC004987.9, TRAV8-4, ETV1,
MTND3P20, UBE2QL1, TRAV18, RAB6B, GABRA4, BARX1, MAGEA6, SPANXC, TMPRSS11E, CALY, RCAN2, CARD11, CCZ1B, CH507-216K13.1, WI2-2334D6.1, RP11-218E15.1, LYRM2, PCDHA14, SLC23A2, IGF2, AC019185.2, RP5-1121H13.1, SPOPL, AFAP1L2, LCE1C,
NOTUM, KCTD12, CTB-158E9.2, DOCK3, RP11-162P23.2, CLDN5, RP11-169D4.3, RP11-776K3.1, RP11-468N14.4, PCDH10, KRTAP22-2, CRHR2, DPEP3, CARD17P, FGF21, HPCAL4, NPR3, CPE, PROKR2, AC007387.2, RNF112, VAV2, CCZ1, HMGA1P5, MROH5,
AHCYL2, CYP3A52P, AC092162.2, FAM90A13, PFKM, GABRB1, RP11-281B1.2, CTD-3187F8.6, COL13A1, KCNK3, CEACAM5, AC104650.1, FOXF1, HLF, IGKV6D-41, RP11-328P23.2, UGT1A12P, RP11-642E20.2, PLXDC1, NOX3, ABCC4, TRIM6-TRIM34, RASSF2, CEACAM6, PROSER1,
BHMT2, AC011513.3, ITPK1, ADAMTS7P3, MAGEA3, DNAJB5, NINL, CXCL12, DGKZP1, SYTL2, PTGIS, LMO2, SH3RF3, STK17A, STK32B, UGT1A6, BST2, PROM1, EPCIP, GALR2, TPSG1, CACNA1H, RP11-494K3.2, SCARA3, GDF2,
DPP3P2, CIT, UGT2B10, GHR, DSCR4, SRIP3, LA16C-349E11.1, PIK3CG, UGT2A2, KANK2, NEK6, LRCH1, UGT2B4, PCDHA1, OGDHL, JAM3, APP, DUX4L35, KERA, AF228730.8, CYCSP6, STIM2, LL22NC03-24A12.9, HIGD1AP11, UGT1A9,
FNBP1, C7, IGHV1-45, ADCY4, SSTR5, PTPRN2, CAPN11, GDNF, SLC6A18, CTDSPL, CTD-2012J19.2, ANGPTL6, HP, IRAG1, MAT1A, FGFR1, EPHA3, NISCH, ITM2C, RP11-125O5.2, GFOD1, CSGALNACT1, RP11-618I10.2, SLC29A1, SIGLEC30P,
UBXN2A, DAO, ARF3, FOXI2, RPA1, NUMB, TOLLIP, HIPK2, FIBIN, DNAJB6, RP11-66N11.6, SKAP2, COL9A1, RPS12P21, IFNA22P, PGF, PENK, RP11-1267H10.4, ALDH2, LINC00328-2P, RNPS1P1, SRSF8, DOCK6, SALL4P2, RP11-728C8.1,
PHKA1, FTH1P22, CFHR4, FOXI1, PGAM4P1, RPSAP71, ARPC2, MAB21L2, ITGA10, ZNF773, ADAD1, FABP5P7, LURAP1L, HTRA3, APOH, VWA2, FGA, ELOVL6, PTCRA, PKP1, PLAT, MYBPC2, PGAM1P7, UGT1A8, GOT2
